Organism: Homo sapiens
Source: Harmonizome dataset HMDB Metabolites of Enzymes
Set type: metabolite
Association: protein-metabolite associations by manual literature curation
Measurement: association by literature curation

Genes (34):
- APOA1 (apolipoprotein A1)
- APOA4 (apolipoprotein A4)
- APOA5 (apolipoprotein A5)
- APOB (apolipoprotein B)
- APOC3 (apolipoprotein C3)
- APOE (apolipoprotein E)
- CD36 (CD36 molecule (CD36 blood group))
- CEL (carboxyl ester lipase)
- CES1 (carboxylesterase 1)
- CETP (cholesteryl ester transfer protein)
- CPT1A (carnitine palmitoyltransferase 1A)
- CPT1B (carnitine palmitoyltransferase 1B)
- CPT2 (carnitine palmitoyltransferase 2)
- DGAT1 (diacylglycerol O-acyltransferase 1)
- DGAT2 (diacylglycerol O-acyltransferase 2)
- LIPA (lipase A, lysosomal acid type)
- LIPC (lipase C, hepatic type)
- LIPE (lipase E, hormone sensitive type)
- LIPF (lipase F, gastric type)
- LIPG (lipase G, endothelial type)
- LPL (lipoprotein lipase)
- MGLL (monoglyceride lipase)
- MOGAT1 (monoacylglycerol O-acyltransferase 1)
- MOGAT2 (monoacylglycerol O-acyltransferase 2)
- MOGAT3 (monoacylglycerol O-acyltransferase 3)
- MTTP (microsomal triglyceride transfer protein)
- P4HB (prolyl 4-hydroxylase subunit beta)
- PLB1 (phospholipase B1)
- PNLIP (pancreatic lipase)
- PNLIPRP1 (pancreatic lipase related protein 1)
- PNLIPRP2 (pancreatic lipase related protein 2 (gene/pseudogene))
- PNPLA3 (patatin like domain 3, 1-acylglycerol-3-phosphate O-acyltransferase)
- PNPLA4 (patatin like domain 4, phospholipase and triacylglycerol lipase)
- SLC27A1 (solute carrier family 27 member 1)

Set: TG(18:1(11Z)/18:1(11Z)/18:1(9Z))
Link: http://www.hmdb.ca/metabolites/HMDB49262
